# parkinson disease

Organism: Homo sapiens
Source: Enrichr library OMIM Disease
Set type: genes associated with a disease
Resource: http://www.omim.org/downloads

Genes (22):
PARK3 PINK1 PARK10 NDUFV2 PRKN SNCAIP TBP ATP13A2 DRD4 ADH1C PARK12 UCHL1 PARK7 LRRK2 GIGYF2 FBXO7 DBH HTRA2 MAPT SNCA NR4A2 FGF20
